# Highly expressed in Unrestricted somatic stem cell

Organism: Rattus norvegicus
Source: miEAA, Cellular miRNAome Highly expressed mature

microRNAs (11):
rno-miR-143-3p, rno-miR-27a-3p, rno-miR-100-5p, rno-miR-21-5p, rno-miR-22-3p, rno-miR-181a-5p, rno-let-7c-5p, rno-miR-127-3p, rno-miR-146a-5p, rno-let-7f-5p, rno-let-7i-5p
